ZNF578 (zinc finger protein 578)
Homo sapiens, ChEA3, ARCHS4 co-expression library

Content: the 300 genes whose expression follows the factor's most closely across public RNA-seq samples

Co-expressed genes (300):
SMIM23, MBD3L1, ETDB, ART2BP, OR10A7, ZNF90P2, HMGN1P14, RPS3AP46, CDKL1, LRRC37A, PGBD4, SULT1A1, PCNX2, MTHFD2P1, ZNF688, PCDHB1, TRIM72, GPR35, PRSS58, ABT1P1, BCDIN3D, SCUBE1, PDGFA, VDAC1P8, EMX2,
SLC60A2P1, ZNF66, ALG14, GPR85, KLLN, CNR2, FKBP9P1, LYPD4, MYO3B, ZSWIM1, HTATSF1P1, DCUN1D3, RPGRIP1, GDPGP1, RHD, SUZ12P1, ARHGEF10, UBTFL9, SCLY, PPIL6, PTGIR, ZNF414, PDZD7, SHOX, ODF1,
CSF2RA, ARK2C, GPLD1, MAS1, PDE11A, CACNA1A, ERCC4, RAB12, RPS2P45, RNASEH2B, MARVELD2, MEIOC, NTNG1, NIFKP4, ZNF493, AFMID, TPPP2, PPARA, SFI1, POU2F3, HNRNPA1P54, TTC39C, MYO15A, EFR3B, FAM209B,
ZNF333, DAW1, BPNT1, GCM1, RPSAP48, MZT1P2, VRK3, ZNF557, BTBD7P1, MARVELD3, FAM124A, ZNF70, ZNF320, SENP2, ANKS4B, MOGAT3, SLC25A45, RSRC1, CA5A, RBM22P2, ZNF891, PPIAL4G, UBTFL11, HS3ST1, NPFFR1,
SLC25A48, PLAG1, ZBTB8A, SPATA31D1, PPM1N, SERAC1, FEM1A, SPATA17, BROX, SRGAP1, MORN3, TLCD2, PLEKHA3, MARCKSL1P2, ZBTB8B, CYCSP35, TFAP4, ZNF600, SLITRK5, MS4A10, NABP1, CFAP251, LRTM3, ZNF26, WNT3,
GTF2IP12, CD47, DNAJB5P1, STPG1, TRIM41, LRRC74B, ZNF713, CPEB1, RAD52, CEP43, USP27X, GTF2IRD2, GARIN3, ZNF284, DPP6, NOG, DNASE1, ZYG11A, CIMAP2, SPATA4, ZNF969P, DPPA4, PIAS2, RAD54L2, OSBPL6,
ZNF793, ATP1A4, FAM221A, OR8K4P, FBXO48, OR7E104P, GSTO2, ADRB1, TCF23, HMGB4, RNF150, KRTAP5-4, RGSL1, GPATCH2, KIR3DX1, TTL, U2AF1L4, ZNF774, TCEANC2, RPLP0P2, SYT12, CSTL1, NUGGC, RPS6KA6, MEMO1,
SPATA31D5P, METTL2A, METTL16, CATSPERG, COG8, SPATA31D3, CRB1, CICP27, PKD1L2, AGAP13P, LPIN3, HCAR1, ZNF506, FER1L5, XPNPEP3, TMEM266, NOVA2, FAM186A, GBP1P1, RIPPLY3, NSUN4, TSLIG3C, AKAP4, FAM76A, AP4S1,
ZNF527, TBC1D28, SCRG1, SPATA31C1, SEBOX, FAM110D, H2BC26, NPIPB7, ZNF100, RGPD3, GARIN1B, TBC1D3P2, DMAC2L, KCTD19, FBXL17, MCF2L2, RNFT2, SALL4, CELF5, TTLL5, ZNF716, GANAB, RNF122, NPIPB6, METTL21A,
KIF6, U2AF2, ZNF665, HINFP, ADGRD2, ZNF99, TRIM73, SLC25A16, USF1, DR1, ZNF200, OR7D2, LRRC37A11P, TMEM105, ZNF556, MRPS17P1, CCDC54, NDUFV3, ATF6, TRIM42, ZBTB20, PDE4C, CCBE1, EEF1A1P31, TIMM50,
RPL23AP48, EXOSC6, CFAP92, ZNF850, RPS6P21, ZNF674, LIPH, AP1M1, RILPL1, GSTT4, C5AR2, MPC1L, DNAL1, SYT14, LRRC37A9P, HEPACAM, SPZ1, HSP90AB7P, WBP2NL, SH2D3A, RPS6KA5, GOLGA8T, TTC7B, UGT3A1, RNASEH1P2,
FAM153CP, NEK5, RPS11P5, ISY1-RAB43, TERB1, RPS6P20, TCAM1P, ATXN7L3, FUT2, P2RX5-TAX1BP3, SMG5, TMEM68, ZNF383, BLTP2, KCNJ2, HNRNPA1P40, CRPPA, APH1A, OR14A16, ZC2HC1C, SLC36A2, CCNB3P1, NFE2L1, WTIP, SPATA31C2
